Set: Fetal brain disruption sequence
Species: Homo sapiens
Database: Enrichr library Rare Diseases GeneRIF ARCHS4 Predictions
Set type: genes associated with a disease
Resource: https://www.ncbi.nlm.nih.gov/gene/about-generif

Genes (200):
ABL1 ADAM23 ADCY1 ADD1 ADGRB2 AFAP1 AFF4 AGAP1 AK5 AMOTL1 ANK2 ANKRD17 ANKRD52 ANLN AP2B1 APP ARHGAP11A ARHGAP21 ARHGAP35 ARHGEF17 ARHGEF25 ARPP21 ASPM ATP2A2 BLTP1
BMPR2 CADM3 CAMSAP2 CANX CAPRIN1 CDC42BPB CEP170 CHD4 CIT CKAP5 CLIC4 CLIP2 CLTC CNOT1 CNTNAP1 COL1A1 COL5A1 COL5A2 CTIF CTNND1 DCLK1 DCTN1 DIP2C-AS1 DKK3 DLG4
DNAJC6 DOCK1 DOCK3 DST DYNC1H1 DYNC1LI2 EIF3A EIF4G1 ENC1 EPB41L2 EXOC6B FAM168A FAM168B FBXL7 FKBP10 FMNL2 FSTL1 GALNT17 GNB1 GPC1 GPR107 GTF2I GTF2IP4 GTF3C1 HDLBP
HEATR1 HNRNPU HUWE1 ILF3 INCENP IPO5 IPO7 KDM3B KIF1B KIF20A KIF3C KIF5B KIRREL1 KPNB1 LAMB2 LAMC1 LARP1 LMNB1 LMNB2 MACF1 MAGI1 MAP1A MAP4 MAP4K4 MEGF8
MKI67 MPPED1 MPRIP MRC2 MTCL1 MTCL2 MTURN NCAPD2 NCKAP1 NCS1 NDST1 NFE2L1 NIN NOMO1 NSD1 NSD2 NUAK1 NUCKS1 NUP205 PAFAH1B1 PANK3 PIP5K1C PKM PKP4 PLCG1
PPP3R1 PRC1 PRKDC PRPF8 PRRC2A PRRC2B PSD3 PTK7 PTPN11 PTPRD PTPRS PXDN QKI RABGAP1 RAD23B RANBP2 RAP2A RUSC2 SACS SCN8A SCRN1 SEPTIN11 SEPTIN8 SERPINH1 SETD5
SH3PXD2B SKI SORT1 SPAG9 SPARC SPIRE1 SPOCK1 SPTAN1 SPTBN1 STRN SYT1 TAC1 TANC2 TAOK1 TCF20 TEAD1 TEAD2 TENM3 THY1 TIMP2 TJP1 TMEFF1 TNPO1 TNPO2 TOP2A
TOP2B TPM2 TPM4 TPX2 TRIM2 TRIO TRIP12 TRRAP UBFD1 UBR3 UBR4 UBR5 USP22 VCL WDFY3 WNK1 XPO1 YAP1 YLPM1 YWHAG YWHAH ZBTB18 ZC3H7B ZFP91 ZFYVE9
